# GOBP_INTERLEUKIN_4_PRODUCTION

Organism: Mus musculus
Source: MSigDB 2026.2.Mm, GO biological process

interleukin-4 production

Members (32):
- Cd1d1 (CD1d1 antigen)
- Cd28 (CD28 antigen)
- Cd3e (CD3 antigen, epsilon polypeptide)
- Cd40lg (CD40 ligand)
- Cd83 (CD83 antigen)
- Cebpb (CCAAT/enhancer binding protein beta)
- Ddit3 (DNA-damage inducible transcript 3)
- Epx (eosinophil peroxidase)
- Fcer1g (Fc receptor, IgE, high affinity I, gamma polypeptide)
- Foxp3 (forkhead box P3)
- Gata3 (GATA binding protein 3)
- Havcr2 (hepatitis A virus cellular receptor 2)
- Icosl (icos ligand)
- Il1rap (interleukin 1 receptor accessory protein)
- Il20rb (interleukin 20 receptor beta)
- Il33 (interleukin 33)
- Irf4 (interferon regulatory factor 4)
- Lef1 (lymphoid enhancer binding factor 1)
- Mir301 (microRNA 301)
- Ndfip1 (Nedd4 family interacting protein 1)
- Nlrp3 (NLR family, pyrin domain containing 3)
- Prg2 (proteoglycan 2, bone marrow)
- Prkcq (protein kinase C, theta)
- Prkcz (protein kinase C, zeta)
- Rara (retinoic acid receptor, alpha)
- Sash3 (SAM and SH3 domain containing 3)
- Scgb1a1 (secretoglobin, family 1A, member 1)
- Slc7a5 (solute carrier family 7 (cationic amino acid transporter, y+ system), member 5)
- Syk (spleen tyrosine kinase)
- Tnfsf4 (tumor necrosis factor (ligand) superfamily, member 4)
- Zfpm1 (zinc finger protein, multitype 1)
- Zp3 (zona pellucida glycoprotein 3)

Exact source: GO:0032633
